Organism: Homo sapiens
Source: Harmonizome dataset HPO Gene-Disease Associations
Set type: phenotype
Association: gene-phenotype associations by mapping disease genes to disease phenotypes
Measurement: association by data aggregation

Genes (16):
G6PC1 SLC37A4 CPT2 PKHD1 CDKN1C ANKS6 INVS BMPER KCNQ1OT1 DYNC2H1 GPC3 FAH H19 NPHP3 NEK8 NSD1

Gene list: enlarged kidneys
An abnormal increase in the size of the kidney. (Human Phenotype Ontology, HP_0000105)
Link: http://compbio.charite.de/hpoweb/showterm?id=HP:0000105
